WWP1
Homo sapiens, miEAA, NPInter mature

microRNAs (33):
- hsa-miR-106a-3p
- hsa-miR-106b-3p
- hsa-miR-135b-5p
- hsa-miR-20b-3p
- hsa-miR-2115-3p
- hsa-miR-30a-3p
- hsa-miR-30b-3p
- hsa-miR-30c-1-3p
- hsa-miR-30d-3p
- hsa-miR-30e-3p
- hsa-miR-3121-3p
- hsa-miR-371a-3p
- hsa-miR-373-3p
- hsa-miR-374b-3p
- hsa-miR-4297
- hsa-miR-495-3p
- hsa-miR-500a-3p
- hsa-miR-519d-3p
- hsa-miR-526b-3p
- hsa-miR-548a-5p
- hsa-miR-548b-3p
- hsa-miR-548c-3p
- hsa-miR-548d-3p
- hsa-miR-548h-5p
- hsa-miR-548i
- hsa-miR-548j-5p
- hsa-miR-548w
- hsa-miR-559
- hsa-miR-616-3p
- hsa-miR-633
- hsa-miR-767-3p
- hsa-miR-802
- hsa-miR-93-3p
